NONHSAG040603
Homo sapiens, miEAA, NPInter precursor

microRNAs (4):
hsa-mir-148a hsa-mir-148b hsa-mir-196a-2 hsa-mir-320a
